# submandibular gland cell line

Organism: Homo sapiens
Source: Harmonizome dataset TISSUES Text-mining Tissue Protein Expression Evidence Scores
Set type: tissue
Association: protein-tissue associations from automated text-mining of biomedical literature
Measurement: association by text-mining

Genes (42):
- RAB11B (RAB11B, member RAS oncogene family)
- RAB43 (RAB43, member RAS oncogene family)
- HSH2D (hematopoietic SH2 domain containing)
- ATP6V0A1 (ATPase H+ transporting V0 subunit a1)
- E2F1 (E2F transcription factor 1)
- HYDIN (HYDIN axonemal central pair apparatus protein)
- PDGFC (platelet derived growth factor C)
- SCNN1A (sodium channel epithelial 1 subunit alpha)
- OBSL1 (obscurin like cytoskeletal adaptor 1)
- FPR2 (formyl peptide receptor 2)
- CLDN3 (claudin 3)
- TRPC1 (transient receptor potential cation channel subfamily C member 1)
- ADIPOR2 (adiponectin receptor 2)
- ADIPOR1 (adiponectin receptor 1)
- SLC25A16 (solute carrier family 25 member 16)
- CLDN4 (claudin 4)
- TRPC3 (transient receptor potential cation channel subfamily C member 3)
- UCHL1 (ubiquitin C-terminal hydrolase L1)
- SEPTIN6 (septin 6)
- KLK1 (kallikrein 1)
- P2RY2 (purinergic receptor P2Y2)
- SDC1 (syndecan 1)
- MAP6 (microtubule associated protein 6)
- ATIC (5-aminoimidazole-4-carboxamide ribonucleotide formyltransferase/IMP cyclohydrolase)
- NRP1 (neuropilin 1)
- CADM1 (cell adhesion molecule 1)
- TGFB3 (transforming growth factor beta 3)
- VCAM1 (vascular cell adhesion molecule 1)
- FGF7 (fibroblast growth factor 7)
- TNFSF13B (TNF superfamily member 13b)
- ANXA3 (annexin A3)
- NR3C2 (nuclear receptor subfamily 3 group C member 2)
- TGFB2 (transforming growth factor beta 2)
- PDE3B (phosphodiesterase 3B)
- OCLN (occludin)
- ATM (ATM serine/threonine kinase)
- TRPV1 (transient receptor potential cation channel subfamily V member 1)
- DNAH8 (dynein axonemal heavy chain 8)
- GLB1 (galactosidase beta 1)
- FLT1 (fms related receptor tyrosine kinase 1)
- PGR (progesterone receptor)
- TF (transferrin)
